Organism: Homo sapiens
Source: Harmonizome dataset DISEASES Text-mining Gene-Disease Association Evidence Scores
Set type: disease
Association: gene-disease associations from automated text-mining of biomedical literature
Measurement: association by text-mining

Genes (52):
CHRNE, DOK7, RAPSN, CHRND, CHRNB1, CHRNA1, COLQ, GFPT1, MUSK, AGRN, DPAGT1, ACHE, ALG14, HNRNPLL, SCN4A, CHAT, CHRNG, ALG13, VPS13C, UTRN, PREPL, PLEC, SCN3A, SCN8A, CTDP1,
SGCG, BCHE, DAG1, HNRNPL, CTNND2, CACNA1A, ITPR3, PTBP1, NRCAM, ZNF77, CHRNA4, ITPR1, NMT1, CLCN1, CACNA1S, CTNND1, SLC3A1, HNRNPDL, NDRG1, NTRK1, HNRNPC, SPTB, TYRO3, PRSS12, PLEK,
GRIN2A, EMD

Gene list: congenital myasthenic syndrome
A neuromuscular junction disease that is characterized by weakness and easy fatiguability resulting from a genetic defect at the junction where the nerve stimulates muscle activity that result in muscle weakness and may affect nerve cells (presynaptic), muscle cells (postsynaptic) or the space between nerve and muscle cells (synaptic). (Human Disease Ontology, DOID_3635)
